Organism: Homo sapiens
Source: Harmonizome dataset DisGeNET Gene-Disease Associations
Set type: disease
Association: gene-disease associations curated from genetic association studies
Measurement: genetic association by data aggregation from genome-wide association and other genetic association studies

Genes (19):
AK2 BDNF CACNA1D CDC14A CLDN14 ESPN GJB2 GJB3 JAG1 MITF OTOF PAX3 PCDH15 PJVK POLD1 SERAC1 SLC26A5 SMAD4 TMTC2

Gene set: Deaf Mutism
Link: https://www.disgenet.org/browser/0/1/0/C4082305
